NPR1 (natriuretic peptide receptor 1)
Homo sapiens, KEA3, prePPI library

Content: binding partners predicted by PrePPI

Interacting proteins (576):
ABCA1 ABL1 ABL2 ABTB2 ACE ACHE ACVR1B ACVR1C ACVR2B ACVRL1 ADCY1 ADCY10 ADCY2 ADCY3 ADCY4 ADCY5 ADCY6 ADCY7 ADCY8 ADCY9 ADIPOQ ADM ADNP ADORA1 ADORA2A
ADORA2B ADRA1A ADRA1B ADRA2B ADRB1 ADRB2 AGFG2 AGT AGTR1 AGTR2 AIPL1 AKAP12 AKAP5 AKT1 ALK AMHR2 AMOT ANGPT1 ANGPT2 ANXA2 ANXA7 AOC2 APBB1 APOA1 APOA4
APOE APP AQP1 AQP4 AQP9 AR ARAF ARHGAP23 ATF7IP ATM ATP1A2 ATP1B1 ATP2B2 ATP2B3 ATP2B4 ATP7A AURKA AVP AVPR1A AVPR2 AZU1 BCAR1 BCHE BCL2 BCL6
BDKRB2 BLK BMPR2 BMX BRAF BRCA1 BTC C5AR1 CACNA1G CALCA CAMK1 CAMK1D CAMK2A CAMK2D CAMK2G CAMKK2 CAMKV CASK CASR CAV1 CAV3 CCDC85B CCL24 CCL7 CCND1
CD320 CDC42BPG CDK11B CDK13 CDK14 CDK2 CDK6 CDKL4 CDKN1A CDKN1B CDKN2A CDKN2C CELF2 CFTR CGRRF1 CHRFAM7A CHRNA3 CHRNB2 CHRNB4 CHUK CISH CIT CLCNKA CLCNKB CNMD
COL4A2 COL4A3 COLQ COMT COQ8A CPS1 CRYAB CSNK1A1L CSNK1E CSNK1G1 CSNK1G2 CSNK1G3 CSNK2A1 CSNK2A3 CTNNB1 CTNNBIP1 CX3CL1 CX3CR1 CYP11B2 DAB2 DAPK1 DAPK2 DAPK3 DBH DCLK1
DCLK2 DDR2 DIPK1B DMPK DRD1 DRD2 DRD3 DRD4 DRD5 DYRK1A DYRK1B EDN1 EDN2 EDN3 EFNA1 EGFL7 EGFR EIF2AK1 EIF2AK3 ELAVL1 ENG EP300 EPAS1 EPHA10 EPHA2
EPHA5 EPHA6 EPHB2 EPHB4 EPHX2 ERBB2 ERBB4 ERN2 ESR1 ESR2 ETNK1 ETNK2 EZR F10 FASLG FES FGD2 FGF2 FGFBP3 FGFR1 FGFR2 FGFR3 FGFR4 FGFRL1 FGR
FLNA FLT1 FN1 FOXO4 FYN GABBR1 GABBR2 GCH1 GDF2 GHRH GHRHR GIPR GIT1 GNA11 GNA12 GNA13 GNA14 GNAI1 GNAI2 GNAI3 GNAL GNAO1 GNAQ GNAS GNAZ
GNB3 GNG7 GPR65 GPX1 GRB2 GRID2 GRIK2 GRIK3 GRIK5 GRIN1 GRIN2A GRIN2B GRIN2C GRK1 GRK2 GRK4 GRK5 GRK7 GRM1 GRM2 GRM4 GRM8 GSK3A GSK3B GUCA1B
GUCY1A1 GUCY1A2 GUCY1B1 GUCY1B2 GUCY2C GUCY2D GUCY2F HCK HDAC5 HDAC7 HDC HHEX HIPK1 HIPK3 HIPK4 HNF4A HNRNPA2B1 HOXA5 HOXB1 HPRT1 HRH3 HSD11B2 HSPB7 HTR2C IGF1
IGFBP5 IGFBP6 IGFBP7 ILK ING4 ING5 INPP5D INS INSR IRAK1 IRAK4 IRS4 ITGA1 ITGA2 ITGA4 ITGA5 ITGA7 ITGA8 ITGB2 ITGB3 ITGB8 ITK JAK2 JAK3 KALRN
KAZALD1 KCNK5 KDM6B KDR KLK3 KNG1 KSR1 KSR2 LATS1 LATS2 LCK LHX5 LIMK1 LMTK3 LRTOMT LTBP4 LTK LYN MAOA MAOB MAP2K1 MAP2K2 MAP2K3 MAP2K5 MAP2K6
MAP2K7 MAP3K1 MAP3K10 MAP3K11 MAP3K20 MAP3K21 MAP3K3 MAP3K4 MAP3K7 MAP3K8 MAP4K1 MAP4K3 MAPK1 MAPK15 MAPK3 MAPK4 MAPK7 MAPKAPK5 MARK2 MAST1 MAST2 MAST4 MATK MC2R MC3R
MC5R MED1 MINK1 MKNK2 MOXD1 MOXD2P MRAP MRAP2 MTOR MUSK MYC MYLK MYLK2 MYLK3 NAB2 NCOR2 NEDD4L NEK10 NEK4 NEK5 NFAT5 NHERF4 NIM1K NKX2-1 NME2
NOL8 NOS1 NOS2 NOS3 NOTCH1 NOTCH4 NPHP1 NPHS1 NPPA NPPB NPPC NPR1 NPR2 NPR3 NR4A2 NRBP1 NRBP2 NRP1 NTN1 NTRK1 NTRK2 NTRK3 OGFR OPRL1 OSGIN1
OXT P2RY1 P2RY2 P4HA2 PAH PAICS PAX1 PCSK5 PDE11A PDE1B PDE5A PDGFRB PDPK1 PDPK2P PF4 PFAS PHKG1 PHKG2 PIM3 PKDCC PKN1 PKN3 PLA2G15 PLCG2 PLEKHA7
PLK1 PLK2 PLK5 PLS3 PLXNA3 PML PNCK PNMT POMC PPARA PPARG PPP1R9B PPP2R1A PRKACA PRKACB PRKACG PRKAR1B PRKAR2A PRKCA PRKCD PRKCE PRKCQ PRKCZ PRKD1 PRKD2
PRKD3 PRKG1 PRKG2 PRKN PRKX PRKY PROCR PROP1 PSEN1 PSKH1 PSKH2 PTGDR2 PTHLH PTK2 PTK2B PTK7 PTPN11 PTPRB PTPRM PXK RAB14 RAB27A RAF1 RARA RB1
RBPMS2 RERG RET RHOB RIOK3 ROR1 RORA RPS6KA1 RPS6KA2 RPS6KA4 RPS6KB1 RPS6KC1 RRAD RTN4 RUNX1T1 RXFP2 SCYL1 SEMA3A SEMA3F SFN SGK2 SGK3 SH2B2 SHANK3 SHC1
SIK1 SIPA1 SLIT2 SLIT3 SMAD3 SMAD4 SNCA SNCAIP SNCB SOCS1 SOCS2 SOCS3 SOX17 SPINK5 SPP1 SPTAN1 SQSTM1 SRC STAB1 STAT1 STAT3 STAT5A STAT5B STK11 STK25
STK32C STK40 SULT1A1 SULT1A2 SULT1B1 TAC1 TACR1 TACR3 TAOK2 TBCK TGFB1 TGFBR1 TGFBR2 TH TIE1 TNFRSF1A TNK1 TNK2 TP53 TP53TG5 TP73 TPH1 TPH2 TPM1 TRAF2
TRAF6 TRIB1 TRIB3 TSC2 UCN ULK1 UNC13B UTS2R VASH1 VAV1 VAV2 VAV3 VDR VEGFA VEGFB VHL VTN VWF WFS1 WNK1 YES1 YWHAB YWHAE YWHAG YWHAH
YWHAZ
